# ICD10 intestinal malabsorption K90

Organism: Homo sapiens
Source: Enrichr library UK Biobank GWAS v1
Set type: genes mapped to variants associated with a trait
Resource: https://www.ukbiobank.ac.uk/tag/gwas/

Genes (30):
- POLR1H (RNA polymerase I subunit H)
- IP6K3 (inositol hexakisphosphate kinase 3)
- COL11A2 (collagen type XI alpha 2 chain)
- IMPG1 (interphotoreceptor matrix proteoglycan 1)
- SCGN (secretagogin, EF-hand calcium binding protein)
- HLA-DQB1 (major histocompatibility complex, class II, DQ beta 1)
- POM121L2 (POM121 transmembrane nucleoporin like 2)
- ZNF322 (zinc finger protein 322)
- PPARD (peroxisome proliferator activated receptor delta)
- RING1 (ring finger protein 1)
- H2BC7 (H2B clustered histone 7)
- H2BC17 (H2B clustered histone 17)
- RPP21 (ribonuclease P subunit p21)
- MUC22 (mucin 22)
- AIF1 (allograft inflammatory factor 1)
- EGFL8 (EGF like domain multiple 8)
- UBD (ubiquitin like modifier D)
- ZNF184 (zinc finger protein 184)
- ABCF1 (ATP binding cassette subfamily F member 1)
- ATF6B (activating transcription factor 6 beta)
- OR12D3 (olfactory receptor family 12 subfamily D member 3)
- HLA-G (major histocompatibility complex, class I, G)
- C6orf15 (chromosome 6 open reading frame 15)
- SCAND3 (SCAN domain containing 3)
- OR14J1 (olfactory receptor family 14 subfamily J member 1)
- TRIM27 (tripartite motif containing 27)
- APOM (apolipoprotein M)
- ZSCAN31 (zinc finger and SCAN domain containing 31)
- SNRPC (small nuclear ribonucleoprotein polypeptide C)
- BLTP1 (bridge-like lipid transfer protein family member 1)
